Compounds and their targets, Probes & Drugs
Organism: Homo sapiens

PD182253: HTR2A (biochemical pActivity 6.91)
PD180816: HTR2A (biochemical pActivity 6.91); HTR2C (biochemical pActivity 6.27)
N-ethyl 2C-B (hydrochloride): HTR2A (biochemical pActivity 6.94); HTR2C (cellular pActivity 5.71)
PD241828: HTR2A (biochemical pActivity 6.95); HTR2C (biochemical pActivity 7.53); HTR1A (biochemical pActivity 7.25)
VER-5384: HTR2A (biochemical pActivity 6.95; cellular pActivity 7.21); HTR2C (biochemical pActivity 8.06; cellular pActivity 8.35); HTR2B (biochemical pActivity 7.31; cellular pActivity 8.52)
PD186704: HTR2A (biochemical pActivity 6.96); DRD4 (biochemical pActivity 7.54)
PD090527: HTR2A (biochemical pActivity 6.96); HTR1A (biochemical pActivity 7.04)
JNJ-18038683: HTR2A (biochemical pActivity 7.0); HTR1A (biochemical pActivity 8.19); HTR7 (antagonist; biochemical pActivity 8.2; cellular pActivity 8.19; drug target)
PD179543: HTR2A (biochemical pActivity 7.0); HTR2B (biochemical pActivity 8.24); HTR2C (biochemical pActivity 7.85)
PD018816: HTR2A (biochemical pActivity 7.1); HTR2B (biochemical pActivity 7.1); HTR2C (biochemical pActivity 7.1)
PD183092: HTR2A (biochemical pActivity 7.17); HTR2C (biochemical pActivity 6.25)
PD179807: HTR2A (biochemical pActivity 7.23)
DOBU: HTR2A (biochemical pActivity 7.24); HTR2B (biochemical pActivity 7.24); HTR2C (biochemical pActivity 7.24)
PD184264: HTR2A (biochemical pActivity 7.28)
PD150636: HTR2A (biochemical pActivity 7.37); ACHE (biochemical pActivity 4.9); HTR2C (cellular pActivity 6.08)
PD178326: HTR2A (biochemical pActivity 7.4); HTR2C (biochemical pActivity 7.4)
PD231662: HTR2A (biochemical pActivity 7.4); HTR2C (cellular pActivity 5.93)
PD178348: HTR2A (biochemical pActivity 7.41; cellular pActivity 7.0); HTR2C (biochemical pActivity 7.0)
PD241946: HTR2A (biochemical pActivity 7.44)
PD217341: HTR2A (biochemical pActivity 7.48); KCNH2 (biochemical pActivity 5.52); SLC6A4 (biochemical pActivity 7.51)
PD183382: HTR2A (biochemical pActivity 7.49; cellular pActivity 7.5); HRH1 (cellular pActivity 6.76)
PD182538: HTR2A (biochemical pActivity 7.5); HTR2C (biochemical pActivity 7.5)
SARPOGRELATE: HTR2A (biochemical pActivity 7.52); HTR2B (biochemical pActivity 7.52); HTR2C (biochemical pActivity 7.52)
PD090723: HTR2A (biochemical pActivity 7.76; cellular pActivity 8.0); HTR2C (cellular pActivity 7.3)
PD090741: HTR2A (biochemical pActivity 7.7; cellular pActivity 7.47); HTR2C (biochemical pActivity 7.37; cellular pActivity 7.37); HRH1 (cellular pActivity 6.71)
PD182887: HTR2A (biochemical pActivity 7.8); HTR2C (biochemical pActivity 7.8)
AMESERGIDE: HTR2A (biochemical pActivity 7.82); HTR2B (biochemical pActivity 8.71); HTR2C (biochemical pActivity 7.79)
PD044498: HTR2A (biochemical pActivity 7.84); HTR2C (cellular pActivity 6.67)
PD046632: HTR2A (biochemical pActivity 7.8; cellular pActivity 9.14); HTR2C (biochemical pActivity 8.04); HTR1A (biochemical pActivity 5.47)
PD046581: HTR2A (biochemical pActivity 7.9); HTR2C (biochemical pActivity 7.9)
FG 5803: HTR2A (biochemical pActivity 8.0); DRD2 (biochemical pActivity 6.3); DRD4 (biochemical pActivity 6.07)
PD241936: HTR2A (biochemical pActivity 8.0); HTR1A (biochemical pActivity 6.16)
Azepino(4,5-b)indol: HTR2A (biochemical pActivity 8.0); HTR2C (biochemical pActivity 8.21)
PD177898: HTR2A (biochemical pActivity 8.02); HTR2C (biochemical pActivity 6.1)
PD090715: HTR2A (biochemical pActivity 8.12; cellular pActivity 8.12)
Racemic DOTFM: HTR2A (biochemical pActivity 8.15); HTR2C (biochemical pActivity 8.15); HTR1A (biochemical pActivity 5.65)
DOAM: HTR2A (biochemical pActivity 8.27)
FLUFYLLINE: HTR2A (biochemical pActivity 8.35); ADRA2C (biochemical pActivity 6.38); ADRA1A (biochemical pActivity 6.92)
PD090711: HTR2A (biochemical pActivity 8.49; cellular pActivity 8.49)
PD047556: HTR2A (biochemical pActivity 8.6)
